# LEUPROLIDE ACETATE

Organism: Homo sapiens
Source: DGIdb

Targets (10):
- CYP3A4 (cytochrome P450 family 3 subfamily A member 4): DTC
- CYP2D6 (cytochrome P450 family 2 subfamily D member 6 (gene/pseudogene)): DTC
- CYP2C19 (cytochrome P450 family 2 subfamily C member 19): DTC
- GNRHR (gonadotropin releasing hormone receptor): agonist; ChEMBL, GuideToPharmacology, TEND, TTD, TdgClinicalTrial
- GNRH1 (gonadotropin releasing hormone 1): TTD
- AR (androgen receptor): CIViC
- CYP2C9 (cytochrome P450 family 2 subfamily C member 9): DTC
- CYP1A2 (cytochrome P450 family 1 subfamily A member 2): DTC, NCI
- MMP1 (matrix metallopeptidase 1): NCI
- SMAD3 (SMAD family member 3): NCI
